Compound: GNF-PF-2243
Species: Homo sapiens
Database: DGIdb

Targets (4):
- IDH1 (isocitrate dehydrogenase (NADP(+)) 1): DTC
- ALDH1A1 (aldehyde dehydrogenase 1 family member A1): DTC
- ATXN2 (ataxin 2): DTC
- NFE2L2 (NFE2 like bZIP transcription factor 2): DTC
